Relations of Homo sapiens ATP6V1B2 in curated interaction databases, through Pathway Commons

ATP6V1B2 interacts with A2M (IntAct) [PMID 17174955]; AATK (BioGRID) [PMID 35384245]; ABCF3 (BioGRID) [PMID 22939629, 26344197]; ACE2 (BioGRID) [PMID 34709727]; ACTB (IntAct/BioGRID) [PMID 17174955, 31536960]; AGPS (BioGRID) [PMID 31536960]; AHCYL1 (BioGRID) [PMID 22939629]; ALPP (IntAct) [PMID 17174955]; APOD (IntAct) [PMID 17174955]; ARL8B (IntAct) [PMID 17174955]; ASAH1 (IntAct) [PMID 17174955]; ATP2A2 (BioGRID) [PMID 31536960]; ATP5F1A (IntAct/BioGRID) [PMID 17174955, 22939629, 31536960]; ATP5F1B (IntAct/BioGRID) [PMID 17174955, 22939629, 26344197, 31536960]; ATP5F1C (BioGRID) [PMID 26344197]; ATP6AP1 (BioGRID) [PMID 35271311]; ATP6AP2 (IntAct/BioGRID) [PMID 26496610, 35271311]; ATP6V0A1 (BioGRID) [PMID 33961781, 35271311]; ATP6V0A2 (IntAct/BioGRID) [PMID 28514442, 33961781, 35271311]; ATP6V0A4 (BioGRID) [PMID 33961781]; ATP6V0C (BioGRID) [PMID 35271311]; ATP6V0D1 (IntAct/DIP/BioGRID) [PMID 17174955, 25567906, 26344197, 35271311, 35831314]; ATP6V0D2 (BioGRID) [PMID 33961781]; ATP6V1A (IntAct/BioGRID) [PMID 17174955, 21674799, 26344197, 31536960, 33961781, 35271311 and 1 more]; ATP6V1B1 (IntAct/BioGRID) [PMID 21674799, 22939629, 26186194, 28514442, 33961781].
ATP6V1B2 interacts with ATP6V1C1 (BioGRID) [PMID 33961781, 35271311]; ATP6V1C2 (IntAct/BioGRID) [PMID 26186194, 26496610, 28514442, 33961781]; ATP6V1D (BioGRID) [PMID 22939629, 26344197, 33961781, 35271311]; ATP6V1E1 (BioGRID) [PMID 22939629, 26344197, 33961781, 35271311]; ATP6V1E2 (BioGRID) [PMID 33961781]; ATP6V1F (BioGRID) [PMID 22939629, 26344197, 33961781, 35271311]; ATP6V1G1 (BioGRID) [PMID 33961781, 35271311]; ATP6V1G2 (BioGRID) [PMID 33961781]; ATP6V1G2-DDX39B (BioGRID) [PMID 35271311]; ATP6V1H (BioGRID) [PMID 22939629, 26344197, 33961781, 35271311]; AZU1 (IntAct) [PMID 17174955]; BCKDHA (BioGRID) [PMID 31536960]; CANX (BioGRID) [PMID 31536960]; CAPN6 (IntAct) [PMID 17174955]; CBL (BioGRID) [PMID 36470425]; CCDC8 (BioGRID) [PMID 24711643]; CCT8 (BioGRID) [PMID 22939629]; CFTR (IntAct) [PMID 36012204]; CHMP4B (IntAct/BioGRID) [PMID 26496610]; CIAPIN1 (BioGRID) [PMID 26344197]; CKMT1A (IntAct) [PMID 17174955]; CKMT1B (IntAct) [PMID 17174955]; CLTC (IntAct/BioGRID) [PMID 26496610]; CNOT9 (BioGRID) [PMID 26344197]; COX6A1 (BioGRID) [PMID 31536960].
ATP6V1B2 interacts with CPT1A (BioGRID) [PMID 31536960]; CRMP1 (BioGRID) [PMID 22863883]; CSAG1 (IntAct) [PMID 32761762]; CSAG2 (IntAct) [PMID 32761762]; CSAG3 (IntAct) [PMID 32761762]; CSDE1 (BioGRID) [PMID 22863883]; CSE1L (BioGRID) [PMID 26344197]; CTSG (IntAct) [PMID 17174955]; CUL2 (BioGRID) [PMID 22863883]; CYB5R1 (BioGRID) [PMID 31536960]; CYB5R3 (BioGRID) [PMID 31536960]; CYC1 (BioGRID) [PMID 31536960]; CYP11A1 (IntAct) [PMID 17174955]; CYP19A1 (IntAct) [PMID 17174955]; DARS1 (BioGRID) [PMID 22939629]; DDOST (IntAct) [PMID 17174955]; DDX39A (BioGRID) [PMID 32393512]; DISC1 (IntAct) [PMID 31413325]; DLST (IntAct) [PMID 17174955]; DMXL1 (BioGRID) [PMID 33961781, 35271311]; DMXL2 (BioGRID) [PMID 33961781, 35271311]; DNAJC5 (BioGRID) [PMID 33957083]; EBAG9 (BioGRID) [PMID 34079125]; EEF1E1 (BioGRID) [PMID 26344197]; EEF2 (BioGRID) [PMID 31536960].
ATP6V1B2 interacts with EMC2 (BioGRID) [PMID 31536960]; EMC8 (BioGRID) [PMID 31536960]; EPHB2 (BioGRID) [PMID 35384245]; EPRS1 (BioGRID) [PMID 22939629]; ESR1 (IntAct/BioGRID) [PMID 31527615]; EYA1 (IntAct/BioGRID) [PMID 27880917]; EZH2 (BioGRID) [PMID 36517590]; FGFR1 (BioGRID) [PMID 35384245]; FN1 (IntAct/BioGRID) [PMID 19738201]; G6PD (BioGRID) [PMID 33961781]; GANAB (BioGRID) [PMID 22863883]; GAPDH (IntAct) [PMID 17174955]; GBA1 (IntAct) [PMID 17174955]; GCC1 (BioGRID) [PMID 26344197]; GFAP (IntAct) [PMID 32814053]; GLB1 (IntAct) [PMID 17174955]; GMPPB (BioGRID) [PMID 22863883]; GOLGA1 (BioGRID) [PMID 34079125]; GOLT1B (IntAct/BioGRID) [PMID 26496610]; GORASP1 (BioGRID) [PMID 34079125]; GUSB (IntAct) [PMID 17174955]; HDAC4 (BioGRID) [PMID 27684187]; HDLBP (BioGRID) [PMID 22939629]; HMOX2 (BioGRID) [PMID 31536960]; HSP90AB1 (BioGRID) [PMID 22939629].
ATP6V1B2 interacts with HSPA5 (IntAct) [PMID 17174955]; HSPD1 (IntAct) [PMID 17174955]; HTT (IntAct) [PMID 32814053]; HYOU1 (BioGRID) [PMID 22863883]; IARS1 (BioGRID) [PMID 26344197]; IFITM1 (BioGRID) [PMID 34709727]; IFITM3 (BioGRID) [PMID 34709727]; INTS2 (BioGRID) [PMID 22939629]; JPH3 (IntAct) [PMID 32814053]; JUN (IntAct) [PMID 25609649]; JUP (BioGRID) [PMID 22863883]; LACTB (BioGRID) [PMID 31536960]; LAMTOR1 (IntAct/DIP/BioGRID) [PMID 22980980, 25567906, 34079125, 36476874]; LAMTOR2 (IntAct/DIP/BioGRID) [PMID 25567906, 35831314]; LAMTOR3 (BioGRID) [PMID 35831314]; LGALS9 (BioGRID) [PMID 31995728]; LRRC57 (BioGRID) [PMID 33961781]; LRRK2 (IntAct) [PMID 31046837]; MAOA (IntAct) [PMID 17174955]; MED4 (IntAct/BioGRID) [PMID 25281560]; MOV10 (BioGRID) [PMID 22658674]; MPO (IntAct) [PMID 17174955]; MSH2 (BioGRID) [PMID 22863883]; MSH6 (BioGRID) [PMID 22863883]; MTCH2 (BioGRID) [PMID 31536960].
ATP6V1B2 interacts with MTREX (BioGRID) [PMID 35831314]; NAPA (BioGRID) [PMID 26344197]; NCOA7 (BioGRID) [PMID 33961781]; NDUFA5 (BioGRID) [PMID 31536960]; NDUFA8 (BioGRID) [PMID 31536960]; NDUFB10 (BioGRID) [PMID 31536960]; NDUFB8 (BioGRID) [PMID 31536960]; NDUFS1 (BioGRID) [PMID 31536960]; NDUFS3 (BioGRID) [PMID 31536960]; NDUFS7 (BioGRID) [PMID 31536960]; NDUFS8 (BioGRID) [PMID 31536960]; NDUFV1 (BioGRID) [PMID 31536960]; NDUFV2 (BioGRID) [PMID 31536960]; NEFL (IntAct) [PMID 32814053]; NNT (BioGRID) [PMID 31536960]; NPC1 (BioGRID) [PMID 33144569]; NSA2 (BioGRID) [PMID 35271311]; NTRK1 (BioGRID) [PMID 25921289]; NUPR1 (BioGRID) [PMID 32780723]; P4HA1 (BioGRID) [PMID 31536960]; PABPC1 (BioGRID) [PMID 22939629]; PAN2 (BioGRID) [PMID 23398456]; PBDC1 (BioGRID) [PMID 22863883]; PCMT1 (BioGRID) [PMID 22939629]; PDE12 (BioGRID) [PMID 35831314].
ATP6V1B2 interacts with PDE3A (BioGRID) [PMID 22863883]; PHB1 (BioGRID) [PMID 31536960]; PIN1 (BioGRID) [PMID 22939629]; PJA2 (BioGRID) [PMID 35918402]; PLEKHA4 (BioGRID) [PMID 31091453]; POLR2A (BioGRID) [PMID 22939629]; POLR2B (BioGRID) [PMID 22939629]; POR (BioGRID) [PMID 31536960]; PRKAA1 (BioGRID) [PMID 35831314]; PRKAB1 (BioGRID) [PMID 35831314]; PRKAG1 (BioGRID) [PMID 35831314]; PRKN (BioGRID) [PMID 35256949, 35509820]; PRNP (IntAct/BioGRID) [PMID 21301993, 29791485]; PRTN3 (IntAct) [PMID 17174955]; PTGES2 (BioGRID) [PMID 31536960]; PTP4A2 (BioGRID) [PMID 36300783]; PTPN1 (IntAct/BioGRID) [PMID 26496610]; PYHIN1 (IntAct/BioGRID) [PMID 25665578]; RAB11A (BioGRID) [PMID 34079125]; RAB14 (BioGRID) [PMID 35271311]; RAB2A (IntAct/BioGRID) [PMID 26496610]; RAB3B (BioGRID) [PMID 34079125]; RAB4A (BioGRID) [PMID 34079125]; RAB5A (BioGRID) [PMID 34079125]; RAB5C (IntAct/BioGRID) [PMID 26496610].
ATP6V1B2 interacts with RAB7A (IntAct/BioGRID) [PMID 26496610, 35271311]; RAB9A (IntAct/BioGRID) [PMID 29568061, 34079125]; RCN2 (BioGRID) [PMID 31536960]; RNF11 (IntAct) [PMID 32814053]; ROGDI (BioGRID) [PMID 35271311]; RPRD1B (BioGRID) [PMID 26344197]; RPS5 (BioGRID) [PMID 22939629]; RRAGA (IntAct/DIP) [PMID 25561175, 25567906]; RRAGC (IntAct/DIP) [PMID 25561175, 25567906]; RUVBL1 (BioGRID) [PMID 22939629, 26344197]; SCARB2 (IntAct) [PMID 17174955]; SEC24C (BioGRID) [PMID 22863883]; SFXN1 (BioGRID) [PMID 31536960]; SKIC8 (BioGRID) [PMID 26344197]; SKP1 (BioGRID) [PMID 22939629]; SLC25A5 (IntAct) [PMID 17174955]; SLC25A6 (IntAct) [PMID 17174955]; SLC38A9 (IntAct/DIP/BioGRID) [PMID 25567906]; SOX2 (BioGRID) [PMID 34732716]; SQOR (BioGRID) [PMID 31536960]; SRXN1 (BioGRID) [PMID 22939629]; SSRP1 (BioGRID) [PMID 22863883]; STIP1 (BioGRID) [PMID 35271311]; STS (IntAct) [PMID 17174955]; STX16 (BioGRID) [PMID 26344197].
ATP6V1B2 interacts with STX6 (BioGRID) [PMID 34079125]; STX7 (BioGRID) [PMID 34079125]; SULT1A1 (BioGRID) [PMID 22939629]; SUPT5H (BioGRID) [PMID 22863883]; SWAP70 (BioGRID) [PMID 22863883]; TAF6 (BioGRID) [PMID 35831314]; TBC1D24 (BioGRID) [PMID 33961781]; TCF4 (IntAct/BioGRID) [PMID 25416956]; TCIRG1 (BioGRID) [PMID 33961781]; TFG (IntAct/BioGRID) [PMID 26496610]; TGOLN2 (IntAct/BioGRID) [PMID 29568061]; TLDC2 (IntAct/BioGRID) [PMID 28514442, 33961781]; TMEM192 (BioGRID) [PMID 33545068]; TMEM63B (IntAct/BioGRID) [PMID 26496610]; TMOD2 (BioGRID) [PMID 26344197]; TMOD3 (BioGRID) [PMID 26344197]; TNIP2 (BioGRID) [PMID 27609421]; TPP1 (IntAct/BioGRID) [PMID 17174955, 31536960]; TRIM67 (BioGRID) [PMID 36215168]; TRMT1 (BioGRID) [PMID 22939629]; TRMT6 (BioGRID) [PMID 22939629]; TUBA1A (BioGRID) [PMID 22939629]; TUBA1C (BioGRID) [PMID 22939629, 26344197]; TUBB4B (BioGRID) [PMID 22939629]; UBA2 (BioGRID) [PMID 22939629].
ATP6V1B2 interacts with UBC (IntAct) [PMID 26496610]; UBE2C (BioGRID) [PMID 22939629]; UBE2V1 (BioGRID) [PMID 22939629]; UBE2V2 (BioGRID) [PMID 22939629]; UBQLN1 (BioGRID) [PMID 22939629]; UBXN7 (BioGRID) [PMID 22939629]; UFC1 (BioGRID) [PMID 22939629]; UNK (BioGRID) [PMID 22939629]; UQCRC1 (BioGRID) [PMID 31536960]; UQCRC2 (BioGRID) [PMID 31536960]; UQCRH (BioGRID) [PMID 31536960]; USP34 (BioGRID) [PMID 22939629]; VAMP3 (BioGRID) [PMID 35271311]; VAPA (IntAct/BioGRID) [PMID 26496610]; VDAC1 (IntAct) [PMID 17174955]; VIRMA (BioGRID) [PMID 29507755]; WDR5 (BioGRID) [PMID 22939629]; WDR7 (BioGRID) [PMID 33961781, 35271311]; WFS1 (IntAct) [PMID 32814053]; XRCC6 (BioGRID) [PMID 22863883]; YIF1B (BioGRID) [PMID 22939629]; ZBED1 (BioGRID) [PMID 22939629]; ZDHHC5 (IntAct) [PMID 31402609]; ZFYVE19 (BioGRID) [PMID 22939629]; ZNRD2 (BioGRID) [PMID 22939629].
ATP6V1B2 interacts with ZPR1 (BioGRID) [PMID 22939629]; ZRANB1 (BioGRID) [PMID 35944360]; ZYX (BioGRID) [PMID 22939629].
ATP6V1B2 is in a complex with ATP6V0C (CORUM) [PMID 25002183]; ATP6V0D1 (CORUM) [PMID 25002183]; ATP6V1A (CORUM) [PMID 25002183]; AXIN1 (CORUM) [PMID 25002183]; LAMTOR1 (CORUM) [PMID 25002183]; LAMTOR2 (CORUM) [PMID 25002183]; LAMTOR3 (CORUM) [PMID 25002183]; LAMTOR4 (CORUM) [PMID 25002183]; LAMTOR5 (CORUM) [PMID 25002183]; PRKAA1 (CORUM) [PMID 25002183]; PRKAB1 (CORUM) [PMID 25002183]; PRKAG1 (CORUM) [PMID 25002183]; STK11 (CORUM) [PMID 25002183].